Relations of Homo sapiens USP48 in curated interaction databases, through Pathway Commons

USP48 interacts with ACOT7 (BioGRID) [PMID 35008187]; ACSM3 (BioGRID) [PMID 36607699]; ADIPOQ (BioGRID) [PMID 36607699]; AGO2 (BioGRID) [PMID 32159247]; ALOX15 (BioGRID) [PMID 36607699]; ANKLE2 (BioGRID) [PMID 36607699]; APP (BioGRID) [PMID 21832049, 33903120]; AR (BioGRID) [PMID 35785414]; ARHGEF1 (BioGRID) [PMID 35831314]; AURKB (BioGRID) [PMID 34445214]; BASP1 (BioGRID) [PMID 35831314]; BCL6 (BioGRID) [PMID 35008187, 36607699]; BRAT1 (BioGRID) [PMID 22863883, 33903120]; BRCA1 (BioGRID) [PMID 36607699]; BRD4 (BioGRID) [PMID 32416067]; CA1 (BioGRID) [PMID 36607699]; CCL16 (BioGRID) [PMID 33961781]; CD55 (BioGRID) [PMID 36607699]; CDKN1B (BioGRID) [PMID 36607699]; CENPA (BioGRID) [PMID 34079125]; CEP63 (IntAct) [PMID 31413325]; CLEC3B (BioGRID) [PMID 36607699]; CLPB (BioGRID) [PMID 35831314]; CLTC (BioGRID) [PMID 35831314]; CMA1 (BioGRID) [PMID 36607699].
USP48 interacts with COL2A1 (BioGRID) [PMID 36607699]; CPA3 (BioGRID) [PMID 36607699]; CSNK2A1 (BioGRID) [PMID 25486460, 33903120]; CTPS2 (BioGRID) [PMID 35831314]; CUL4B (BioGRID) [PMID 36607699]; CYBB (BioGRID) [PMID 36607699]; DHX8 (BioGRID) [PMID 36607699]; DIDO1 (BioGRID) [PMID 35831314]; DNAJC17 (BioGRID) [PMID 33957083]; DRD3 (BioGRID) [PMID 24308971, 33903120]; DYNC1H1 (BioGRID) [PMID 35831314]; DYNC1LI1 (BioGRID) [PMID 26344197, 33903120, 35831314]; EEF1AKMT3 (BioGRID) [PMID 33961781]; EEF1B2P5 (BioGRID) [PMID 19615732, 33903120]; EIF4B (BioGRID) [PMID 35831314]; FBXO32 (BioGRID) [PMID 33462405]; FCGRT (BioGRID) [PMID 36607699]; FCHO1 (BioGRID) [PMID 33961781]; FKBP10 (BioGRID) [PMID 36607699]; FMNL2 (BioGRID) [PMID 33961781]; FSTL1 (BioGRID) [PMID 36607699]; GABRG3 (BioGRID) [PMID 36607699]; GALNS (BioGRID) [PMID 36607699]; GAR1 (BioGRID) [PMID 36607699]; GGT1 (BioGRID) [PMID 36607699].
USP48 interacts with GLI1 (BioGRID) [PMID 28623188, 33903120]; GNS (BioGRID) [PMID 35831314]; GPS1 (BioGRID) [PMID 25486460, 33903120]; GRSF1 (BioGRID) [PMID 35831314]; GSDME (BioGRID) [PMID 36607699]; GSK3B (BioGRID) [PMID 28874458, 33903120]; GSTP1 (BioGRID) [PMID 36607699]; H1-1 (BioGRID) [PMID 36607699]; H1-2 (BioGRID) [PMID 36607699]; H1-5 (BioGRID) [PMID 36607699]; H2AC20 (BioGRID) [PMID 36607699]; H2AC4 (BioGRID) [PMID 27248496, 33903120]; H2AC8 (BioGRID) [PMID 27248496, 33903120]; H2AX (BioGRID) [PMID 28242625, 33903120, 36607699]; H2AZ1 (BioGRID) [PMID 28242625, 33903120]; H2BC10 (IntAct/BioGRID) [PMID 25281560, 33903120, 34079125]; H2BC11 (IntAct/BioGRID) [PMID 28514442, 33903120, 33961781]; H2BC3 (BioGRID) [PMID 27248496, 33903120]; H2BC4 (IntAct/BioGRID) [PMID 25281560, 33903120, 34079125]; H2BC6 (IntAct/BioGRID) [PMID 25281560, 33903120, 34079125]; H2BC7 (IntAct/BioGRID) [PMID 25281560, 33903120, 34079125]; H2BC8 (IntAct/BioGRID) [PMID 25281560, 33903120, 34079125]; H3-3A (BioGRID) [PMID 36089195]; H3-3B (BioGRID) [PMID 36089195]; H3C1 (IntAct/BioGRID) [PMID 25281560, 29568061, 33903120, 36089195].
USP48 interacts with H3C10 (IntAct/BioGRID) [PMID 25281560, 29568061, 33903120, 36089195]; H3C11 (IntAct/BioGRID) [PMID 25281560, 29568061, 33903120, 36089195]; H3C12 (IntAct/BioGRID) [PMID 25281560, 29568061, 33903120, 36089195]; H3C2 (IntAct/BioGRID) [PMID 25281560, 29568061, 33903120, 36089195]; H3C3 (IntAct/BioGRID) [PMID 25281560, 29568061, 33903120, 36089195]; H3C4 (IntAct/BioGRID) [PMID 25281560, 29568061, 33903120, 36089195]; H3C6 (IntAct/BioGRID) [PMID 25281560, 29568061, 33903120, 36089195]; H3C7 (IntAct/BioGRID) [PMID 25281560, 29568061, 33903120, 36089195]; H3C8 (IntAct/BioGRID) [PMID 25281560, 29568061, 33903120, 36089195]; H4C1 (BioGRID) [PMID 27248496, 33903120]; H4C11 (BioGRID) [PMID 27248496, 33903120]; H4C12 (BioGRID) [PMID 27248496, 33903120]; H4C13 (BioGRID) [PMID 27248496, 33903120]; H4C14 (BioGRID) [PMID 27248496, 33903120]; H4C15 (BioGRID) [PMID 27248496, 33903120]; H4C16 (BioGRID) [PMID 27248496, 33903120]; H4C2 (BioGRID) [PMID 27248496, 33903120]; H4C3 (BioGRID) [PMID 27248496, 33903120]; H4C4 (BioGRID) [PMID 27248496, 33903120]; H4C5 (BioGRID) [PMID 27248496, 33903120]; H4C6 (BioGRID) [PMID 27248496, 33903120]; H4C8 (BioGRID) [PMID 27248496, 33903120]; H4C9 (BioGRID) [PMID 27248496, 33903120]; HEATR5A (BioGRID) [PMID 36607699]; HP (BioGRID) [PMID 36607699].
USP48 interacts with HSPA4L (BioGRID) [PMID 35831314]; HTATIP2 (BioGRID) [PMID 35831314]; KIF5B (BioGRID) [PMID 35831314]; LARP1 (BioGRID) [PMID 35831314]; LCN2 (BioGRID) [PMID 36607699]; LIG1 (BioGRID) [PMID 35831314]; LMNB1 (BioGRID) [PMID 35831314]; MACROH2A1 (BioGRID) [PMID 28242625, 33903120]; MCM3 (BioGRID) [PMID 35831314]; MCM5 (BioGRID) [PMID 35831314]; MCMBP (BioGRID) [PMID 35831314]; MDM2 (BioGRID) [PMID 28233861, 33903120]; MMP9 (BioGRID) [PMID 36607699]; MYC (IntAct) [PMID 21150319]; NCBP2 (BioGRID) [PMID 26344197, 33903120]; NDUFAF7 (IntAct/BioGRID) [PMID 28514442, 33903120, 33961781]; NR1D2 (IntAct/BioGRID) [PMID 28514442, 33903120, 33961781]; NTRK1 (BioGRID) [PMID 25921289, 33903120]; NUP188 (BioGRID) [PMID 26344197, 33903120]; OGA (BioGRID) [PMID 35831314]; OGDH (BioGRID) [PMID 35831314]; P4HA1 (BioGRID) [PMID 36607699]; PAH (BioGRID) [PMID 36607699]; PARP1 (BioGRID) [PMID 34079125]; PDHA1 (BioGRID) [PMID 35831314].
USP48 interacts with PDHB (BioGRID) [PMID 35831314]; PFN1 (BioGRID) [PMID 33596420]; PLAUR (BioGRID) [PMID 36607699]; POLR1G (BioGRID) [PMID 34079125]; PPIC (BioGRID) [PMID 36607699]; PPP1CB (BioGRID) [PMID 35831314]; PRG2 (BioGRID) [PMID 36607699]; PRNP (BioGRID) [PMID 36543142]; PROM2 (BioGRID) [PMID 36607699]; PSAP (BioGRID) [PMID 22863883, 33903120, 35831314]; PVALB (BioGRID) [PMID 36607699]; PXK (IntAct/BioGRID) [PMID 28514442, 33903120, 33961781]; RABGGTB (BioGRID) [PMID 35831314]; RAD50 (BioGRID) [PMID 35831314]; RASGRF1 (BioGRID) [PMID 36607699]; RBM26 (BioGRID) [PMID 36607699]; RBMX (BioGRID) [PMID 35831314]; RELA (BioGRID) [PMID 30628021, 33903120, 36607699]; RNF123 (IntAct/BioGRID) [PMID 28514442, 33903120, 33961781]; RNF213 (BioGRID) [PMID 35831314]; RPL27A (BioGRID) [PMID 36607699]; RPL3 (BioGRID) [PMID 36607699]; RPL7A (BioGRID) [PMID 36607699]; RPS19 (BioGRID) [PMID 36607699]; RRAGA (BioGRID) [PMID 35831314].
USP48 interacts with RRP1B (IntAct) [PMID 20926688]; S100A8 (BioGRID) [PMID 36607699]; S100A9 (BioGRID) [PMID 36607699]; SEC24D (BioGRID) [PMID 22863883, 33903120]; SERPINC1 (BioGRID) [PMID 36607699]; SERPINH1 (BioGRID) [PMID 36607699]; SIRT6 (BioGRID) [PMID 24169447, 33903120, 36607699]; SLC4A2 (BioGRID) [PMID 36607699]; SLC9A3 (BioGRID) [PMID 24308971, 33903120]; SLK (BioGRID) [PMID 35831314]; SNRNP40 (BioGRID) [PMID 37689310]; SNW1 (IntAct/BioGRID) [PMID 20467437, 33903120]; SNX1 (BioGRID) [PMID 35831314]; SPTBN1 (BioGRID) [PMID 35831314]; SRP14 (BioGRID) [PMID 36607699]; SSR1 (BioGRID) [PMID 36607699]; SUMO2 (BioGRID) [PMID 32786267]; TARDBP (IntAct) [PMID 32814053]; TERF2IP (BioGRID) [PMID 34079125]; TGOLN2 (BioGRID) [PMID 35696571]; TRAF2 (BioGRID) [PMID 28874458, 33903120, 36607699]; TRIM28 (BioGRID) [PMID 35831314]; UACA (BioGRID) [PMID 22939629, 33903120]; UBA6 (BioGRID) [PMID 22939629, 26344197, 33903120]; UBAC1 (IntAct/BioGRID) [PMID 28514442, 33903120, 33961781].
USP48 interacts with UBB (IntAct/BioGRID) [PMID 28514442, 33903120, 33961781]; UBC (BioGRID) [PMID 23287719, 29576527, 33141564, 33903120]; UCHL3 (BioGRID) [PMID 22939629, 33903120]; UNC119 (BioGRID) [PMID 36293380]; USP21 (IntAct/BioGRID) [PMID 19615732, 33903120]; VEGFA (BioGRID) [PMID 36607699]; VPS35 (BioGRID) [PMID 22863883, 22939629, 33903120]; WDR44 (BioGRID) [PMID 35831314]; WDR76 (BioGRID) [PMID 27248496, 33903120]; ZC3HAV1 (BioGRID) [PMID 22939629, 33903120]; ZCCHC10 (BioGRID) [PMID 33961781]; ZFR (BioGRID) [PMID 22939629, 33903120]; ZNF232 (IntAct/BioGRID) [PMID 28514442, 33903120, 33961781]; ZNF329 (BioGRID) [PMID 36607699]; ZNF330 (BioGRID) [PMID 34079125].